Set: PMC3494185 F7
Species: Homo sapiens
Database: Enrichr library PFOCR Pathways 2023
Study: PMC3494185
Set type: genes read from a pathway figure of a published paper
Resource: https://pfocr.wikipathways.org/

Genes (9):
DBF4 JMJD6 KPNA2 POLA1 MCM10 E2F1 PMS2 UGDH POLA2
